Transcription factor: ST18 (ST18 C2H2C-type zinc finger transcription factor)
Species: Homo sapiens
Database: ChEA3 tissue library, urinary
Content: genes co-expressed with the factor in samples of this tissue

Co-expressed genes (300):
AGBL1, MOBP, MGAT4C, MAS1, CTC-281F24.3, LRRC74B, NPFFR1, FAM9B, OR7E94P, MYT1L, RP5-1000K24.2, GABRG3, PRLHR, TOGARAM2, ZKSCAN3, GABRA1, RP11-74M13.4, XKR4, CRYBB2P1, MEFV, LGI1, GNRHR2, SAG, RP11-566K19.12, SLC24A4,
TCF23, LPO, C8orf34, RP11-307A17.2, GOLGA6L22, SLC4A8, KIR3DX1, HYKK, DNAH9, C4orf36, BEST1, ACBD7, HCN1, CELP, NWD1, KIF6, NOS2P3, OR7D2, PCDH11Y, NLRP8, GRAMD4P3, L2HGDH, LINC02898, OPRM1, GALR1,
EYS, CEACAM22P, GPR26, HNRNPA1P54, CFAP97D1, ZNF665, PCDHA4, OLA1P3, CLLU1, HERC2P5, HNRNPA1P40, ZNF347, CHRNB4, GSG1, CNGB1, RP11-624J6.2, VWC2, CORIN, FOXL2NB, RP11-153I24.5, TRPM1, RP11-402K9.1, HERC2P8, NOS1, PLEKHD1,
CTCFL, SNX29P2, STRC, AP4S1, ZNF157, HTN3, LDHAL6CP, ADGRG4, DCDC1, RP11-15G8.1, CYSLTR1, AIPL1, KLRD1, RP11-111M22.2, SEC14L3, RP11-169L17.3, HELB, SV2C, GYG2P1, KIAA2012, CFAP107, PRSS40A, SLCO1A2, LDHBP1, RPL29P25,
SLC26A8, ANKRD30B, ADGRF2P, ARHGAP22, TTC16, HTN1, CACNG8, OR4A14P, PCDHA9, GPR82, XKR9, KLHL6, SVOP, TAF1L, MYCBPAP, SPATA31D1, AC008132.13, SLC27A5, TRPM8, ZIK1P1, POU5F1B, DGKB, BTBD19, CFAP54, PPP5D1P,
PPIAL4G, CIMIP5, CTC-539A10.7, RBM22P2, KCNE4, KCNB1, FOXD4L5, ZNF556, C2orf81, IHO1, LINC00933, MYLK3, WFDC1, BNIP3P28, KCTD19, REDIC1, CCDC122, FAM9C, NIBAN3, CTB-134H23.3, RP11-153M7.3, RP1-274L7.4, ZNF774, CA5B, AGBL4,
PABPC1P8, HTRA4, WHAMMP2, DNAH8, MCF2L2, SLC25A45, ZNF470, FAM186A, TNR, ZNF490, NAV3, TMEM78, FAM74A4, RP11-10O17.1, ADAM3A, RP1-34L19.1, TRIM64B, CSMD3, OPRD1, REXO1L1P, TBC1D8B, GLIPR1L2, WDR87, SCN10A, CCDC73,
TMEM212, OTOA, PARP15, MOGAT3, OTUD6A, PRR19, RPLP0P2, ZNF843, CCDC27, KCNT1, TMEM236, TOPAZ1, AE000660.4, TTC7B, CHIAP2, KCNA7, GRM4, BLOC1S6, CSMD2, IL23R, CFAP92, SPATA31D5P, ZC3H12D, LAIR1, CCT6B,
COL20A1, ANKRD30BP2, NOL8P1, CDKL5, NME7, GOLGA6A, ANKRD66, KCNJ6, HOATZ, KRT42P, CYB5R5, AC010886.2, RILPL2, TCTN1, ELOCP33, LRRTM4, RP11-586D19.1, RP11-809N15.3, TMEM182, FTO, SPINK9, FAM221A, ASB3, ADAM30, CD300LG,
NIM1K, PDE6A, FGF13, TPH1, TOPORSLP, GRIN2B, RP3-428A13.1, AC008072.1, SLC1A2, RP11-455G16.1, MS4A10, NLRP12, RNF125, C12orf76, ZNF273, SPP2, TMEM239, AC073065.3, LRTOMT, RNFT2, PNLIPRP1, TRIM51EP, SLC4A5, GABRA6, C4BPB,
RP11-81M19.1, RPH3A, SULT1B1, CDH8, LRRC57, CCDC30, MAP1LC3C, MED9, GRAMD4P7, CEP126, WTIP, FRMPD2, PRORY, OR51E2, DMBT1L1, IMPG2, PCDHB1, DPY19L2P2, DNAH3, DDX25, RASGRP4, ANKLE1, LY9, MRPS17P1, CTD-2521M24.4,
SPN, C5AR2, MTO1, KCNA2, ZBTB8B, RAB6C-AS1, ZNF396, RP11-44F14.1, CIBAR1P2, TERB1, RP1-272E8.2, ZNF527, USP26, SOD2, ARSG, KLF17, HTR4, CHST6, CCR4, WDR31, MYH7B, KCNV1, MORC4, KCNMB1, OPN1MW3
